Organism: Mus musculus
Source: Mouse Genome Informatics, Mammalian Phenotype annotations of single-gene genotypes

Genes whose perturbation gives this phenotype (19):
- Bcl2l11 (BCL2 like 11): Bcl2l11<tm1.1Ast>/Bcl2l11<tm1.1Ast> PMID:18275831
- C4b (complement C4B): C4b<tm1Crr>/C4b<tm1Crr> PMID:11067882
- Cd276 (CD276 antigen): Cd276<tm1Mak>/Cd276<tm1Mak> PMID:12925852
- Cd72 (CD72 antigen): Cd72<tm1Tsub>/Cd72<tm1Tsub> PMID:23616572
- Cd79a (CD79A antigen (immunoglobulin-associated alpha)): Cd79a<tm1.1Rsky>/Cd79a<tm1.1Rsky> PMID:21841126
- Cdkn1a (cyclin dependent kinase inhibitor 1A): Cdkn1a<tm1Led>/Cdkn1a<tm1Led> PMID:11970874
- Cyp19a1 (cytochrome P450, family 19, subfamily a, polypeptide 1): Cyp19a1<tm1Sih>/Cyp19a1<tm1Sih> PMID:25447050
- Fas (Fas cell surface death receptor): Fas<tm1Osa>/Fas<tm1Osa> PMID:8700897; Fas<lpr>/Fas<lpr> PMID:309911; Fas<lpr>/Fas<lpr> PMID:18275831; 1 more
- Gadd45a (growth arrest and DNA-damage-inducible 45 alpha): Gadd45a<tm1Ajf>/Gadd45a<tm1Ajf> PMID:11970874
- H2-Ab1 (histocompatibility 2, class II antigen A, beta 1): H2-Ab1<bm12>/H2-Ab1<bm12> PMID:2358682
- Ikzf3 (IKAROS family zinc finger 3): Ikzf3<tm1Kge>/Ikzf3<tm1Kge> PMID:12574333
- Il6st (interleukin 6 signal transducer): Il6st<tm1Thir>/Il6st<tm1Thir> PMID:12370259
- Pgap3 (post-GPI attachment to proteins 3): Pgap3<tm1.1Ymra>/Pgap3<tm1.1Ymra> PMID:23864655
- Ro60 (Ro60, Y RNA binding protein): Ro60<tm1Woln>/Ro60<tm1Woln> PMID:12788971
- Scarf1 (scavenger receptor class F, member 1): Scarf1<tm1Tkms>/Scarf1<tm1Tkms> PMID:23892722
- Thbs1 (thrombospondin 1): Thbs1<tm1Hyn>/Thbs1<tm1Hyn> PMID:19700744
- Tlr7 (toll-like receptor 7): Tlr7<em2Anu>/Tlr7<em2Anu> PMID:35477763; Tlr7<em2Anu>/Tlr7<+> PMID:35477763; Tlr7<em2Anu>/Y PMID:35477763
- Traf3ip2 (TRAF3 interacting protein 2): Traf3ip2<tm1.1Lix>/Traf3ip2<tm1.1Lix> PMID:15485634
- Was (Wiskott-Aldrich syndrome): Was<tm1Sbs>/Was<tm1Sbs> PMID:22302739; Was<tm1Sbs>/Y PMID:22302739

Phenotype: increased anti-single stranded DNA antibody level
increase in the level of antibodies that recognize single stranded DNA
Identifier: MP:0004771
Synonyms: increased anti-ssDNA antibody level
Parent terms: is a increased anti-nuclear antigen antibody level
